Organism: Candida albicans SC5314
Source: Gene Ontology annotations
Aspect: molecular function
Evidence codes: IBA biological aspect of ancestor

Genes annotated directly (1):
- PRO1: enables, IBA

GO term: glutamate 5-kinase activity
Catalysis of the reaction: L-glutamate + ATP = L-glutamyl 5-phosphate + ADP + H+.
Identifier: GO:0004349
Parent terms: is a phosphotransferase activity, carboxyl group as acceptor; is a amino acid kinase activity
